Sin3-type complex (GO:0070822)
Saccharomyces cerevisiae, YeastEnrichr library GO Cellular Component 2018

Set type: genes annotated to a Gene Ontology cellular component

Genes (17):
- ASH1 (DNA-binding transcription repressor ASH1)
- CTI6 (Cti6p)
- DEP1 (Rpd3L histone deacetylase complex subunit DEP1)
- EAF3 (Eaf3p)
- PHO23 (Pho23p)
- RCO1 (Rco1p)
- RPD3 (histone deacetylase RPD3)
- RXT2 (Rxt2p)
- RXT3 (Rxt3p)
- SAP30 (Sap30p)
- SDS3 (Sds3p)
- SIN3 (transcriptional regulator SIN3)
- STB1 (Stb1p)
- STB2 (Stb2p)
- STB6 (Stb6p)
- UME1 (Ume1p)
- UME6 (DNA-binding transcriptional regulator UME6)
